GO term: magnesium ion transmembrane transport
Species: Escherichia coli K-12
Database: Gene Ontology annotations
Description: The directed movement of magnesium ion across a membrane.
Identifier: GO:1903830
Parent terms: is a magnesium ion transport; is a monoatomic cation transmembrane transport
Aspect: biological process
Evidence codes: IEA electronic annotation; ISO sequence orthology

Genes annotated directly (3):
- corA (Ni(2(+))/Co(2(+))/Mg(2(+)) transporter): involved in, IEA
- mgtA (Mg(2(+)) importing P-type ATPase): acts upstream of or within, ISO PMID:9622348
- zntB (Zn(2(+)):H(+) symporter): involved in, IEA
